regulation of small GTPase mediated signal transduction
Gallus gallus, Gene Ontology annotations

Any process that modulates the frequency, rate or extent of small GTPase mediated signal transduction.

Identifier: GO:0051056
Synonyms: regulation of small GTPase-mediated signal transduction
Parent terms: is a regulation of intracellular signal transduction
Regulates: regulates small GTPase-mediated signal transduction
Child terms with annotated genes: regulation of ARF protein signal transduction (15); regulation of Rab protein signal transduction (5); regulation of Ral protein signal transduction (1); regulation of Rac protein signal transduction (14); regulation of Rho protein signal transduction (58); regulation of Ras protein signal transduction (33); positive regulation of small GTPase mediated signal transduction (39); negative regulation of small GTPase mediated signal transduction (43)
Aspect: biological process
Evidence codes: IBA biological aspect of ancestor; IEA electronic annotation

Genes annotated directly (3):
- ARHGAP18 (Rho GTPase activating protein 18): involved in, IBA; IEA
- ARHGAP19 (Rho GTPase activating protein 19): involved in, IBA
- ARHGAP28 (Rho GTPase activating protein 28): involved in, IBA

Genes annotated directly: involved in, IEA (20):
ARHGEF10 RALGAPA2 ARHGAP22 ARHGAP45 ARHGAP24 GMIP ARHGEF10L ARHGAP29 RAP1GAP1 SIPA1L1 RALGAPB SIPA1L2 ARHGAP20 ARHGAP25 RAP1GAP2 A0A8V0X346 GARNL3 TSC2 RALGAPA1 RAP1GAP3

Further genes annotated to more specific terms (128):
SEMA4D, TNFAIP1, ABRA, DENND4A, DLC1, RASA2, ERBB2, ARFGEF2, NGF, PSD, ARHGDIB, FBXO8, ARHGAP17, RIPOR2, MYO9B, TGM2, ARHGAP12, ROBO1, SGSM3, TAGAP, OGT, NOTCH2, SPRY4, TEK, ARHGEF45,
BCR, RASA4B, BCL6, DENND3, A0A3Q2TXK2, RABL3, RASGEF1A, OPHN1, STAMBP, MADD, SPRY3, FGF10, DAB2IP, CHORDC1, MYOC, RALGPS2, TGFB2, FERMT2, GIT1, ARHGEF16, IQSEC3, A0A8V0ZMJ5, GPR55, NRP1, LOC107050775,
ARHGAP44, NOTCH1, RASA3, ARHGEF28, IQSEC1, ARF6, SH3BP1, CYTH4, TNS3, RTN4R, RELN, SPRY1, SLIT2, CDC42SE2, CDC42SE1, MAPKAP1, FXR1, RASGRP1, PICALM, STARD13, LAMA1, SCAI, RASAL1, LOC101749378, DOK7,
MUSK, CCDC125, A0A8V0XRS1, SHOC2, NET1, PIK3CG, TAX1BP3, SRC, DOCK11, SYDE1, MMD2, LOC107051449, FOXM1, CYTH3, FLCN, CGNL1, ITGAV, DOCK8, GBF1, DENND4C, EPS8L2, ARHGDIA, KANK1, ABL1, CD2AP,
RASAL3, PSD2, MFN2, EPHB2, IGF1, ARFGEF1, SPRY2, A0A8V0Z8Q3, PSD3, ABR, ARFGEF3, LRP4, NTRK1, LOC100859848, STARD8, FBP1, ABCA1, ARHGAP20B, DOCK7, DOCK9, LZTR1, CYTH1, AKAP13, ARHGEF3, KCTD10,
ADGRG1, APOA1, CUL3
